mitochondrial seryl-tRNA aminoacylation (GO:0070158)
Homo sapiens, miEAA, GO Annotations indirect mature

microRNAs (3):
hsa-miR-92a-3p hsa-miR-324-5p hsa-miR-193b-3p
